encephalomyelitis
Mus musculus, miEAA, MNDR mature

microRNAs (112):
mmu-let-7a-5p mmu-let-7b-5p mmu-let-7c-5p mmu-let-7d-5p mmu-let-7e-5p mmu-let-7f-5p mmu-let-7g-5p mmu-let-7i-5p mmu-miR-101a-3p mmu-miR-101b-3p mmu-miR-103-3p mmu-miR-105 mmu-miR-106a-5p mmu-miR-106b-5p mmu-miR-107-3p mmu-miR-124-3p mmu-miR-125a-5p mmu-miR-126a-5p mmu-miR-128-3p mmu-miR-132-3p mmu-miR-133b-3p mmu-miR-134-5p mmu-miR-135b-5p mmu-miR-140-5p mmu-miR-141-3p
mmu-miR-142a-3p mmu-miR-144-3p mmu-miR-145a-5p mmu-miR-146a-5p mmu-miR-146b-5p mmu-miR-151-3p mmu-miR-155-5p mmu-miR-15a-5p mmu-miR-15b-5p mmu-miR-16-5p mmu-miR-17-5p mmu-miR-181a-1-3p mmu-miR-181a-5p mmu-miR-181c-5p mmu-miR-181d-5p mmu-miR-18a-5p mmu-miR-18b-5p mmu-miR-193b-3p mmu-miR-194-5p mmu-miR-195a-5p mmu-miR-1967 mmu-miR-19a-3p mmu-miR-19b-3p mmu-miR-200c-3p mmu-miR-203-3p
mmu-miR-20a-5p mmu-miR-20b-5p mmu-miR-212-3p mmu-miR-21a-5p mmu-miR-22-3p mmu-miR-221-3p mmu-miR-222-3p mmu-miR-23a-3p mmu-miR-23b-3p mmu-miR-24-3p mmu-miR-25-3p mmu-miR-26a-5p mmu-miR-27a-3p mmu-miR-27a-5p mmu-miR-27b-3p mmu-miR-27b-5p mmu-miR-298-5p mmu-miR-29a-3p mmu-miR-29b-3p mmu-miR-29c-3p mmu-miR-301a-3p mmu-miR-30a-5p mmu-miR-30e-5p mmu-miR-31-5p mmu-miR-320-3p
mmu-miR-326-3p mmu-miR-328-3p mmu-miR-33-5p mmu-miR-337-3p mmu-miR-338-3p mmu-miR-340-3p mmu-miR-342-3p mmu-miR-346-5p mmu-miR-376b-3p mmu-miR-381-3p mmu-miR-409-3p mmu-miR-409-5p mmu-miR-431-5p mmu-miR-433-3p mmu-miR-449b mmu-miR-449c-5p mmu-miR-451a mmu-miR-455-5p mmu-miR-466e-3p mmu-miR-466j mmu-miR-484 mmu-miR-485-3p mmu-miR-485-5p mmu-miR-488-3p mmu-miR-489-3p
mmu-miR-598-3p mmu-miR-652-3p mmu-miR-666-3p mmu-miR-706 mmu-miR-762 mmu-miR-763 mmu-miR-873a-5p mmu-miR-9-3p mmu-miR-92a-3p mmu-miR-93-5p mmu-miR-98-5p mmu-miR-99b-5p
